GC T HELPER UP KIM
Homo sapiens, SignatureDB (Staudt laboratory)

Genes (62):
AMPD3, ANKRD11, AP1S2, BCL6, RESF1, TEFM, CASD1, CHGB, CHI3L2, CPSF2, CREBL2, CXCL13, DNAJB6, EGR2, ERMP1, ETS1, FEM1B, PUDP, HIBCH, HPRT1, IQGAP1, KLHL6, KSR2, LZTFL1, MAN1A1, MDM4, MFSD6, MYH10, NCKAP1, NECAB1, NOS3, OSTM1, PAWR, PHACTR2, PITPNC1, PON2, POU2AF1, PPP1CC, PPP3CB, PRKACB, PRPF38B, RPS6KA3, RUFY1, SERF1A, SH2D1A, SLC25A46, SLC35F5, SNRPN, ST8SIA4, STAMBP, STAT1, STAU2, STK39, TBC1D4, TMBIM4, TOX, UBTD2, UTP3, WDR11, GET1, ZNF518A, ZNF638
